# heart (part 1 of 2)

Organism: Homo sapiens
Source: Harmonizome dataset TISSUES Text-mining Tissue Protein Expression Evidence Scores
Set type: tissue
Association: protein-tissue associations from automated text-mining of biomedical literature
Measurement: association by text-mining

1: A hollow muscular organ of vertebrate animals that by its rhythmic contraction acts as a force pump maintaining the circulation of the blood. 2: A structure in an invertebrate animal functionally analogous to the vertebrate heart. (BRENDA Tissue and Enzyme Source Ontology, BTO_0000562)

Genes (4283):
NOS3, ACE, NPPA, TNNT2, TNNI3, ICAM1, VEGFA, VCAM1, SELE, VWF, PLN, AKT1, DNAH8, TNF, SOD2, EDN1, INS, HBA1, HBA2, KNG1, CDH5, ALB, FGF2, FN1, GJA1,
MB, KDR, SELP, MYH6, CAT, THBD, NPPB, FLT1, F8, F3, GATA4, PLAT, CASP3, CRP, PIK3C2A, CD34, REN, RYR2, TGFB1, MMP2, IL1B, IL6, PLG, GPX1, GPX4,
GPX5, DECR1, MMP9, ANGPT1, SCN5A, CCL2, GOT2, SERPINE1, ATP2A2, ADRB1, ESAM, LPL, EDNRA, BAX, CAV1, HMOX1, ATR, CASQ2, RYR1, CALM3, CALM1, HIF1A, CALM2, ANGPT2, ADM,
TTN, FGF1, IGF1, JUN, ADCY2, CXCL8, KCNQ1, SMUG1, SERPINC1, MGAM, GJA5, NPR1, TPM1, GUCY2C, GOT1, CS, CASQ1, TBX5, SRC, SELL, VEGFC, COL18A1, OLR1, PPARG, PPARA,
HCN4, DMD, SLC8A1, MYL2, RAC1, MYBPC3, MPO, DNTT, APOE, RAC3, NKX2-5, CD36, CXCL12, TIMP1, ITGA4, MTOR, ANXA5, NOTCH1, STAT3, MEF2C, SEBOX, THBS1, CD4, ITGA2B, CD44,
LYVE1, PROM1, ITGAM, SCARB1, PGF, PTGS2, HSPA4, GLB1, CLDN5, CCN2, ADRB2, MCAM, F2, MBTPS1, SCARB2, CAV3, AGTR1, FTH1, PYGB, PYGL, OCLN, PYGM, FTL, TIE1, NPPC,
TJP1, NOX4, NT5E, KCNA5, PLAU, IL1A, PDGFB, LDHA, KCNE1, PLA2G1B, TFPI, GAPDH, VCL, ETV3, ALPL, ALPG, ALPP, GJC1, MMP1, NRP1, F2R, FABP3, TLR4, CTF1, KCNJ11,
MDH2, NR3C2, PCLAF, CD68, AGT, MDH1, FLT4, NOS2, TIMP2, ACE2, GSR, TP53, KCNJ2, ENG, IDH2, PROX1, TAC1, CALCA, MAPK3, PROCR, LEP, MAPK14, KCNH2, TSPO, CKM,
SIRT1, SCAI, DLL4, PKP2, PTGIR, GCG, PCNA, PFKM, CMA1, CD40LG, MYLK, NFKBIA, ITGAL, CABIN1, HCN2, CDH2, PDE5A, ACTB, NDUFA1, CRYAB, MYEF2, PF4, TBX1, SRF, SLC2A1,
HSP90AA1, ESR1, ACTG1, TBX20, MYH7, TXN, UTS2, APOB, EFNB2, CADM1, APLNR, TTR, FOS, PDPN, MAPK8, ADORA1, TF, JUP, ECE1, ADAMTS13, CKB, LDLR, MLX, ACTC1, DSP,
MME, JAK2, GSTA1, ADA, NPY, HAND2, GSTA4, BMP4, SELPLG, SMAD2, ACVRL1, CASP8, SGCD, MMP14, PARP1, AVP, GSTA2, IL10, HMGB1, COLQ, GSTA3, APOA1, GJA4, C5AR1, MYOCD,
ACO2, HK1, CTSD, F7, KLF2, PROS1, ICAM2, ISL1, HSPD1, PXN, PTPN11, LMNA, CDC42, CASP9, OGDH, FGFR1, PTH, BCL2L1, EFS, CSRP3, VEGFB, JAG1, KCNJ5, NFAT5, RNASEH2A,
TNFRSF1A, LPA, CKMT2, ANG, CAST, MYBPC2, CA5B, FXN, GLA, ABCC8, EGR1, CD40, S1PR1, HEY2, SPP1, LDHB, AKR1B1, CD55, MYL3, CD59, ELANE, AGER, EDN3, CYBA, ADO,
HMGCR, GRK2, KCNA4, EPHB4, TIMP4, INSR, KCNE2, COX5A, RPS6KB1, TNC, COG2, ITGB2, ETS1, GSK3B, KCNJ8, MAEA, TRDN, EGFR, NGF, ANKRD1, CXCL10, CACNA1S, G6PD, CSF2, CYP11B2,
AOC3, BCL2, GATA6, HDAC9, BCHE, HGF, PTPA, JPH2, CKMT1B, NPR3, TYMP, TNFRSF1B, PKM, MET, ANXA2, CYP2J2, CKMT1A, HLA-DOB, PPIF, ESM1, CALR, NOS1, FASLG, HLA-B, TIMP3,
PKLR, UCP3, CALCRL, ACHE, VASP, APOH, POMC, BECN1, GAA, THY1, S100A1, AMH, IL2, BMPR2, CXCR2, BMP2, LOX, CSN1S1, ATIC, LDHAL6A, FOXO1, SDC2, GHRL, FXYD1, UCP2,
ITGB3, AQP1, PRKD1, PDGFRB, MNX1, TNNI1, EPOR, PITX2, TBX18, PPBP, PTEN, MMP3, RAMP2, EIF2AK3, DNM2, DPP4, PDE4A, TH, LGALS3, TBX2, HAND1, ABCB1, NES, MYOM2, HDAC5,
HSPA1A, UCN, MADCAM1, GNAQ, PTGS1, XDH, ANGPTL4, HCN1, TRPC1, PRKAG2, TLR2, F5, IRS1, PSMC6, SOD3, HLA-C, ACP3, GNA11, DLL1, PPIG, F9, ERAS, ST8SIA2, KCNJ3, WT1,
MCAT, GNA15, EPHX2, NPS, NRG1, CREB1, LDHC, HEY1, PTGIS, CA2, KMT2A, STAT1, MESP1, EDNRB, ADRA1B, ADRA1D, ERBB2, ANK2, MIF, SLN, OGT, MYL12B, BNIP3, F11R, RPIA,
MYOD1, PDGFC, CX3CL1, ATP5IF1, HBEGF, HRAS, TFAM, TAGLN, CTSB, NOTCH4, HPSE, ATP11A, EDA, SERPINF2, UBR5, RCAN1, CCL5, PPP1R12A, ILK, GFAP, KLK1, TGFB2, HSF1, LIPG, MEF2A,
CCL3, ATP5PO, PPARD, ZHX2, TAP1, ADRA1A, VASH1, KCNJ4, ODC1, CD79A, CD46, CCND1, TSC2, LDHAL6B, DCN, IGF1R, BMP10, RDH11, DAG1, CAMK2G, SST, TGFB3, HRH2, TRPC3, CXCL1,
MLYCD, SPHK1, MAP3K5, ANK1, TERF2, GCH1, CST3, MAPT, ADCY6, ROBO4, ERG, DBH, CXCR3, DSG2, CXCL9, IL4, NR3C1, PRTN3, CP, EPO, CCN1, CLEC4M, NFE2L2, GDF15, AHR,
P2RY2, CCL13, PTPN3, F12, CTNND1, ITGA2, ROCK1, EGFL7, CCR5, IRX4, CCR2, ZFPM2, TFRC, RAC2, CTSS, CCNA2, PTPN12, GATA2, NOX1, ESR2, LYZ, TMSB4X, KCNC1, SMAD3, LDB3,
PTPRD, SMPD1, QDPR, FKBP1A, EPHA2, IGFBP3, MMP7, DES, TBXAS1, ADK, KCNE3, ERBB4, SPARC, CDKN1A, NFATC3, CX3CR1, RAMP3, EMD, NRP2, CPB1, PRDX5, PRF1, GATA5, SDC4, KCNIP2,
TPTE, TGFBR1, MYD88, PNMA2, GGT1, EDN2, JAM3, CRAT, CORIN, TBX3, GDF2, CXCR4, CAV2, CACNA1C, SCN4A, CARD17P, KLKB1, BSG, RETN, CTTN, VIP, PDE3A, GUSB, STAB1, GPIHBP1,
ITGAV, TYRO3, AIFM1, PER2, RELA, LAMP2, RAPGEF3, SLC9A1, THBS2, MLC1, KLF10, ACKR5, EFNA1, SOX18, DDIT3, FABP4, PPARGC1A, ID1, MGP, TNFRSF11B, CDH1, CACNA1G, S1PR3, CSN3, ITGB1,
F10, ROCK1P1, MTHFR, REL, ADAMTS1, SRI, CAMK2B, MMP13, ANXA7, CYP1A1, CHGA, NID1, ATP2A1, STAB2, SERPINB1, BDKRB2, TRPV4, PTGDS, DDAH1, CHD7, PNPLA2, LCN2, IL18, VEGFD, SEMA3A,
VCAN, SCN1B, ALDH2, BDKRB1, LGALS1, GRB2, MYL12A, LATS2, CHRM2, VKORC1, SDC1, MECOM, HK2, BIRC5, PTN, COQ9, CXCR1, AKAP1, FBN1, LEPR, NDUFA5, TAFAZZIN, FGFR2, TXNIP, IL33,
DUOX2, AOC2, NAMPT, TRPM4, OXCT1, TAT, DUOX1, PPP3CB, TMEM43, KLF4, CD58, FUT4, CR1, PDZK1IP1, CYP2C9, LAMB2, TRPC4, GLRX, ROCK2, RYR3, HPR, CCM2, PON1, FHL2, H3-3B,
H3-3A, MAPK7, FUT2, PAK1, TBXA2R, EEF2, SLC6A2, MAOA, PIK3CG, HP, IL2RA, MSN, PFKFB3, PDGFA, CCL21, H3-7, IFNA1, COL1A2, SHH, CTNNB1, ADAM17, SLC27A1, ADRB3, ELP1, MRC1,
P4HB, SCN8A, ASPH, CTSG, STK11, MFN2, PTGES, SCARF1, PLA2G4A, BEND3, PTAFR, EIF4EBP1, CBS, SMYD1, S100A9, ENPEP, PRRC2A, MYOZ2, MAP2K1, GLP1R, FOXC2, PCDH8, TRPC6, ATF6, GSN,
ABCA1, NOG, CDKN2A, IGLV2-8, PTHLH, TJP2, HSPA8, COMT, CDH13, ITGA5, AR, MAPK11, MSTN, CTH, VLDLR, MYL1, SIRT3, MAPKAPK2, PIGF, SLC25A4, RGS4, ABCG2, F2RL1, HAMP, BGN,
ICAM3, SLC4A4, C1QBP, RPS6, NANOG, MYLK3, IL1RN, SMAD7, B2M, FOXP3, ADM2, SOCS3, PDGFRA, CETP, KCND3, ITGB4, CLDN7, ENO2, DMPK, CDK2, ITPR3, MYOG, AMPD1, YME1L1, NEB,
CD63, NEBL, CD86, TRPV1, LGALS7, GSTM2, VDR, PROC, KCNJ12, DNM1, MIR21, COL4A3, ADIPOR1, MPIG6B, TSC1, ITPR1, DSC2, SCN3A, CXCL5, IGF2, ACTN2, KRIT1, SHF, MDK, SUCLG2,
FGD1, TERT, ANPEP, PER1, CXCL16, CD209, XIAP, CLDN1, HFE, CLEC2B, RGS5, TEAD4, DDAH2, ARHGEF12, AMD1, TGFBR2, FLNA, ATP5PF, CASR, IGLV2-14, OPA1, FBXO32, SERPINA4, PNP, CNMD,
ABO, OBSCN, HSPB2, PHF12, OPTN, HLA-A, ANXA1, THBS4, SGCA, ITGB1BP2, EGLN3, POPDC1, MMP8, CRHR2, GLE1, ATP6AP2, PTCH1, RGS2, CLEC3A, S100B, RAMP1, IKBKB, SMAD4, UTS2R, IL17A,
ANTXR1, PPIA, STX1A, MCM8, MMP10, CHAT, AMOT, FGF23, MAP2K3, EVC, TAL1, PDE4D, NR2F2, BMPR1A, ENO3, MYH11, CDK4, AZU1, PNMT, CLEC1B, MAP4, PROK1, HLA-E, NPTXR, CPB2,
SACS, CXADR, JAK1, STX2, GBE1, ACKR1, GHSR, CACNA1H, IGF2R, CNR1, IRF6, TNFRSF12A, CLEC4G, PAM, SIRT2, CLEC10A, FURIN, NQO1, S1PR2, ETV2, HRH1, APOC3, TLR3, CD47, CDK13,
UCN2, MON1A, ACSS2, NCAM1, BBOX1, DAND5, FES, PKD1, BDH1, APCS, PLXND1, NFATC1, APAF1, FGF4, ARRB1, MMRN1, TES, GRN, ENO1, MMP12, UCP1, LIPE, CXCL11, HRC, SLC16A3,
UTRN, SP1, LTA, KCND2, BMX, BCL2L11, EPAS1, SERPIND1, FYN, ELN, CRH, EZR, NFATC4, ATF3, IDO1, HTRA2, CCR1, AQP4, PDYN, KCNA2, TCAP, NAV1, SLC6A7, MYL7, SRY,
CD151, M6PR, ARF3, PKN1, NOTCH3, IL32, CTRL, EEF1A1, CFD, CAPN2, BDNF, TNFSF10, SLC16A4, HAS2, LAP3, RGS3, TBK1, INA, CYSLTR2, LIPC, RIPK4, CSK, NOTCH2, LEFTY2, GCLC,
CD80, ABCC9, DMRTA1, MICA, GRK5, PRKG1, PLEK, MARK3, SLC25A16, MEF2D, CTLA4, NOTCH2NLA, NR1I2, IGFBP7, C3, LTF, ADAM15, ADORA2A, LRPAP1, CDKN1B, METAP2, PTH1R, HDAC4, BLVRA, ATG5,
ALOX5, SIX4, FOXO3, HRG, FEN1, PDCD10, FBLN1, FPGT, RTN4R, PTPN1, HADH, CD9, NME2, KAT5, ATG7, SMPD2, OSM, KL, IFNB1, AK1, FGF16, SOX17, CA4, SOX2, IRF1,
SPRY1, BMPER, CXCL2, MAPK9, TRIM72, SCN3B, ARHGAP35, AKAP7, SELENOS, FUT7, CYP20A1, KCNE5, RRM1, ATP2C1, ATP12A, SAR1A, LBR, EMCN, CTSC, AFP, RASA1, ADORA3, ACADVL, HLA-G, MYOM1,
WNT3A, ABCG1, MIR17, NUCLEOLIN, LCK, APOA2, PDE1A, MAPK1, PGK1, FOXP2, CALD1, EIF4E, HECA, ATP4A, ITGB8, AMPD3, SGCG, RUNX1, WNT11, DICER1, LCLAT1, UBAP1, SERPING1, SHOX2, CYBB,
ESRRA, AMY2A, GPER1, CTSA, CYP1B1, ACTA1, VDAC1, PKD1P6, KCNN4, S100A4, SGCB, FCGRT, AKT2, ENTPD1, RBPJ, HSPB6, THPO, CFB, TXNRD2, DIABLO, FZD4, CLCN3, PDE9A, TACR1, PAPPA,
CCR7, WAPL, DLD, RET, VEZF1, COL3A1, RAP2B, HBB, CCR3, ADIPOR2, GZMB, IRX5, CCL7, CPT2, ALCAM, KITLG, S100A8, PTK2B, CTSL, GIPC1, ADAM10, GBP1, RALA, FBLL1, PGRMC1,
CYGB, PTPRC, FBXL20, TNXB, IGHV3-30, PLA2G6, PPT1, ACSL1, IGFBP1, PTK2, KLF15, UNC5B, RAB1B, NRF1, GLS2, MYOT, P2RX1, RDX, TRIP12, HMOX2, IDUA, XIRP2, YY1, KCNMA1, STC1,
TCF21, PKD2, HSP90B1, TNS1, TXN2, APLN, DYSF, TNNT1, POPDC2, ESRRG, PPP3CA, ROBO1, DGKZ, PRB3, FGF8, IRS2, ERN1, BIRC2, BGLAP, GPX3, EEF1A1P6, NPHS1, JPH1, FST, PPP1R1A,
SAA1, CEACAM1, KCNE4, GPANK1, EHMT1, NTN1, MAP2, BMP2K, MBNL1, CPT1A, TNXA, PRCP, CFTR, HDAC3, ZIC3, DSE, HADHA, SLC29A1, PPP1CA, LCAT, GAS6, MMUT, CRYZ, WNT2, SIRT6,
NANP, HDAC1, SERPINE2, FGL2, IL3, MYPN, ITGA6, CFH, ITPR2, MBP, OXTR, DNM1L, HTR3A, GLS, CA3, GJB6, RFXANK, APEH, COL8A2, CD163, WDFY2, TFPI2, HLA-DRB1, LARS1, CCL4,
ZNF667, MPST, FBL, PER3, PTPRB, NFKBIB, RACK1, SERPINB6, MYF5, ATF2, KAT2B, ZYX, RHOJ, BIRC3, SIRT7, SIRPA, B3GAT1, FHL1, GPI, AKAP13, PLA2G7, ACACB, FRS2, PTMS, ASS1,
HOXD3, MMD, KCNJ13, PRL, ITGB7, FGF10, CRK, PIDD1, CSF3, IFNG, EMILIN1, ATF4, HSPB8, HCN3, SMAD5, HGS, LAMP1, PLCG1, MAOB, PRAC1, HBD, RARS1, PTPRJ, CD248, MDM2,
GREM2, PPP2CA, CRELD1, MYL11, MEOX2, PI3, ITGB6, TNFSF15, EIF4G1, PTP4A1, LUM, TRIM21, CACNB2, SIRT5, CDKN1C, RHOB, NNT, HAS1, NR4A1, EXTL1, SOX9, PRKN, TNKS2, ADCYAP1, TLR9,
TRPM7, NTS, RRM2, JARID2, AMOTL1, P2RX4, ADGRG6, FLT3, TXNL4B, NECTIN1, CYP2B6, MSX2, COL1A1, HSD11B2, AGL, IRX1, STIM1, ANXA6, CD38, SLC16A7, IDH1, MYH9, XBP1, TRIM37, TXNL1,
SPRED1, TRAF6, CLOCK, MYSM1, PTGER4, PRDX3, UQCRFS1, SEMA3E, PODXL, TIAM1, CD276, ERBB3, RUNX2, BCKDK, CD69, FBXO17, CIB1, PLA2G2A, PHGDH, CREBBP, FBN2, AXL, SIX5, KRT1, NDUFS8,
COX6A2, HDAC2, GP1BA, COX7A1, SERPINA5, ALDH1A2, CXCL6, SLC9A6, SPTBN1, EGLN2, PINX1, GAP43, HNF4A, SIRT4, SHC2, ACYP1, TSKU, AHSG, NF1, DSC3, COX4I1, GNB1, PLXNB1, SYK, CNOT2,
H1-1, FLNB, MAP1LC3B, CRHR1, CRIP3, BBC3, AQP5, VCP, HJV, ACYP2, PDE3B, RB1, GGT2P, SEMA4D, PLIN5, SGK1, RICTOR, ECI1, NDUFS4, IRF3, MX1, SLC16A1, GHR, CCND2, CAMKK2,
LEFTY1, ADGRA2, ANKRD2, FBLN5, GPD1L, RBP1, CXCL3, LATS1, OR10A4, ANGPTL1, ITGA1, TMOD1, ECE2, JAM2, ZNF580, GPC1, PROK2, THRA, GP6, LIG3, GPR4, AFG2A, MFN1, PGAM2, LAMA4,
MMP25, FLNC, BANF1, APOC2, AMPD2, CYP2C8, OPRM1, HPGDS, KLF6, FGF7, PGAM1, RBMS1, PPP1CB, CITED2, FSTL1, XIRP1, GSS, MAP2K4, RPS6KA5, LY96, NDUFA7, RARA, NGFR, ARNT, NDP,
DUSP6, FGF5, PDSS1, PDE2A, CREM, BHLHE22, SAG, ID3, DLK1, YIPF1, S100A13, IDH3B, BBS2, IL1R1, NME4, IRAK1, PPEF1, TKT, CD19, TGM2, IL18BP, BMP7, ADAM19, FBLN2, TNNI2,
CUL5, MAVS, STAT6, CASP2, P2RY6, RGN, RFC2, KCNAB1, FOXF1, TRPC5, DPT, SLC50A1, SLC35B2, LRP5, EVL, SORD, NME3, ITGB1BP1, SEMA3F, MKI67, HEXIM1, FADD, APP, PTS, BCAM,
NLRP12, RAB4A, SPHK2, SLC25A20, EPB41, CNTN3, PGR, SCD, ANGPT4, RARRES2, GOLPH3, SDF4, PRNP, EIF2S1, IMMT, PPP2CB, SPTB, PAX3, SH3BGR, KRT18, AKAP9, CFP, HSPB1, PRDX6, FASN,
HPX, GMPS, GAL, SH3BGRL, COL4A2, SLC6A1, NCBP1, SERPINH1, TUBA1A, EED, AGTRAP, NLRP3, CD93, SHBG, PRSS30P, BEND5, OR10T2, TXNRD1, PDLIM1, KEAP1, ADORA2B, PLA2G10, SPNS2, SARS1, SELENBP1,
ADGRL4, CTNS, C1S, SCO2, PPP1CC, TWIST1, HES3, CAVIN1, CDK9, ANGPTL3, COL8A1, NR1H4, PHB1, TAB1, PAPSS1, THRSP, WTIP, NOX5, COQ3, DLG1, ERVW-1, AIRE, HPRT1, KCNN3, LAMA2,
SLC29A2, RERE, IGLV3-9, ATP1A1, GYG1, PDLIM3, EPHA4, NDUFA10, SMARCA4, GIT1, PPP5C, CCL20, RXRA, AHCY, POLG, HMGA2, CHKB, DNASE1, SLC6A6, MGAT5, AAAS, GPT, FUT3, HES2, PRKAR1A,
SLC11A2, OR10K2, TYK2, DKK1, NEUROD1, RHOA, ABCC6, LGALS4, TEK, NTN4, WNT5A, ADCY10, BPI, RCAN2, PPP6C, NAP1L2, PTGFR, ARHGEF1, PDXK, GZMM, SPTA1, HSPB7, HLA-DMA, ATM, MARCKS,
POR, SLC22A5, IL6R, MRTFA, NMT1, PXDN, CCR4, TNFRSF25, CFHR1, SULT4A1, TG, GH1, UNC45B, LRRC10, PAAF1, PRDX2, PLXDC1, RAPGEF1, LMO2, FOXC1, ITLN1, IL33R, MFGE8, GPR55, PPP3CC,
CFL2, PIK3CB, SLC25A3, KCNA1, TCF4, RBM20, PLIN1, PMP2, HDGF, HOPX, CCL17, SYP, ZC3H12A, GLYCAM1, SLC27A6, SLC8A2, ICAM4, CEACAM8, FOXO4, CHRFAM7A, NDUFS7, MSX1, CPM, METAP1, CASZ1,
NSF, NME1-NME2, AKAP12, EEF1A2, PIK3R2, MARVELD2, ORAI1, OPN3, IGLV3-10, RNASE3, NRAP, DHFR, H2AX, BPGM, KRAS, TPM3, PLVAP, RIPK1, WNT1, HAT1, MSRA, PFKFB2, SEMA3C, SLC18A3, LBP,
NALF2, MYBPC1, FKBP2, HOXA9, SRGN, TBP, CYCS, CLIC4, IGFBP5, TP53INP1, CCN3, CNTF, ACOT7, HSPA5, FOXM1, ABCC3, EFNB1, CALU, SMAD6, CCN4, TRIM63, RRAD, CCL19, IDH3A, HES4,
GCHFR, EXT1, AQP3, SMYD2, SHB, LAX1, PRKCA, GLUL, CCL11, ME3, MYOZ1, FOLH1, GCGR, CAND2, RPS19, HSPA1B, POLDIP3, SYNM, MYH10, TK1, CLEC14A, FOXRED1, ABCC1, GJB1, TST,
IFI16, CYP3A4, NAAA, EEA1, MIR133B, HDC, SLC9A9, TAF8, SFRP1, ATP2A3, VHL, CHRNA4, TNFSF13B, PTER, CEBPD, RGS6, IL13, PC, GZMA, VSX1, TPI1, IL15, GNAS, UBE2H, TGM4,
RBFOX3, SREBF1, BMP1, IARS1, TRH, RRBP1, CXCL13, CBL, S100A10, FGF21, FADS2, SLC2A2, LMOD2, GAB1, ACOT1, CYP2E1, ITGA7, RNASE1, MBL2, GDF1, EPHB2, RAB27A, TLL1, RGS18, CHRM3,
JUND, DUSP1, GPT2, PAH, MIR210, ULK1, ANGPTL2, UST, EHD3, CPA6, VIL1, EVC2, RPTOR, HSPA12B, MASP2, ARG1, THRB, SLC25A6, SERPINA12, CTNNBIP1, MIR221, CREG1, CILK1, SYNE1, ADAM12,
APPL1, FUT6, KCNA7, UBA52, DDR2, EMILIN2, NCR3, THOP1, ACTN1, PSMA7, AHNAK, ELAVL1, CDSN, DYRK1A, AKAP5, ALLC, CASK, TNFSF4, COQ7, MYC, ALK, DUSP4, NT5C1A, FPR2, VASH2,
ANK3, HOXA1, BAG1, ID2, DCT, FSCN1, HAX1, CA1, SLC17A5, PDGFD, FRMPD1, SMTN, FTO, DAXX, IFITM2, PFN1, FGF9, NDRG4, USO1, FMN1, VAV2, CLIC2, FRZB, CCL8, FCGR1A,
ERAP1, HEYL, IGLL5, SERPINB2, ENDOG, CYP4F2, OR10R2, PLAA, GHRH, GNRH1, NELFCD, C1R, SLC9A2, HSPE1, NAGA, C1QTNF5, NODAL, CXCR6, CNN1, YARS1, CSF1R, HSPBP1, PF4V1, PLTP, TEF,
FOSL1, CSAD, IVL, TFAP2A, STRN, ACAT1, PLA2G12A, PTGDR, PPY, ETS2, NKX6-2, SAA2, ENTPD2, FABP6, CASP7, LGALS9, UCN3, CCL27, DVL1, PPP4C, SLC8B1, P2RX7, ARHGDIA, FSTL3, GJD3,
ALDOA, RING1, AIF1, PRDX1, PRSS21, JAG2, PPA1, FRY, SERPINA1, RPSA, MSTO1, APOA5, MIR222, SH2B3, LYPD1, CRY1, RER1, STAT5A, CD99L2, INPP5F, KCNQ2, GLI1, PKP1, CFLAR, AQP7,
RAP1A, SLC1A5, PLPP3, ENTPD5, IGFBP2, SLC38A4, COL4A1, AGTR2, TLR1, ALG10B, HSPA9, LPCAT3, EPX, HSD11B1, ATP2B1, ZNF80, CD83, ENPP1, TPM2, AKIP1, ACVR1B, AMOTL2, POSTN, BAD, DNAJB1,
BCAT2, IDS, USH1G, SDHAF2, LTBP2, AP2M1, MTO1, MTTP, ITGA3, STBD1, TRAF2, CA9, PROKR1, NDUFAB1, RPS6KA1, RIGI, HOXA3, NEXN, HEG1, TGFBI, RASD1, BMP6, IGLV5-52, GCLM, TNFAIP3,
PVALB, PENK, SPHKAP, NONO, EIF2B5, G6PC1, CA8, NRAS, MTR, RAPGEF4, BNIP3L, NOSIP, ZMPSTE24, UFD1, CPN1, SERP1, ARF6, COX6A1, MLEC, ADCY9, SLCO2A1, PNLIP, FSCN2, IQGAP1, GLO1,
P2RY11, PPAN-P2RY11, BACE1, MEGF6, YBX1, HBE1, ALPK3, PPARGC1B, LPO, NOSTRIN, PNOC, RASIP1, RPE65, NDUFA11, TWF2, AAMP, CASP6, CELF1, KRT3, ARRB2, CES1, PPP1R3A, DNAJC5, CCBE1, MASP1,
ADCY8, PIGA, PDCD4, RLN2, KCNJ14, CIITA, JUNB, CLCA2, IDH3G, SLC22A3, PARP14, JAK3, RHOD, RHEB, OXCT2, MIR146A, NAA50, RTN4, TFG, ADCY5, RRAS, L1CAM, SSTR3, SLC9A5, RAG1,
SMARCD3, WARS1, SUMF1, GDNF, LAMA3, ABCA6, NFKB1, IRX2-DT, SRFBP1, VAV1, LSS, SCN2A, HSPB3, SLMAP, AGO2, CLMP, KCNQ4, CAPNS1, CFL1, MMP19, PARD6A, TDRD10, LTC4S, TFEB, CYP1A2,
HS3ST1, B4GALT5, TICAM2, SLC3A2, LTBP3, SPTAN1, SDHA, FKBP10, SFRP2, CSF1, LST1, TPM4, A4GALT, LIFR, GAMT, ST3GAL4, ACAA1, IL11, C4A, CAVIN4, ADCY7, LTB4R, CCNDBP1, PLA2G5, SLC29A3,
MED13, HYOU1, TRAF3, HABP2, AMBP, C3AR1, KCNK2, PON2, ART3, CTNNA3, WDR20, GPR17, RELB, PDLIM5, DPP6, RXFP1, PIN1, DNMT3B, SLC38A1, MGST2, CAMP, ITPA, JMJD6, EEF2K, IAPP
